deoxyadenosine kinase activity
Canis lupus familiaris, Gene Ontology annotations

Catalysis of the reaction: 2'-deoxyadenosine + ATP = ADP + dAMP + 2 H+.

Identifier: GO:0004136
Parent terms: is a deoxynucleoside kinase activity
Aspect: molecular function
Evidence codes: IBA biological aspect of ancestor; IEA electronic annotation

Genes annotated directly (3):
- DGUOK (deoxyguanosine kinase): enables, IEA; IBA
- TK2 (thymidine kinase 2): enables, IBA
- DCK (deoxycytidine kinase): enables, IEA; IBA
